Organism: Danio rerio
Source: FishEnrichr library GO Biological Process 2018
Set type: genes annotated to a Gene Ontology biological process

Genes (13):
kbtbd8 ube2wb znf598 ube2w rad18 waca uhrf1 klhl12 pex12 klhl22 dtl rag1 ube2t

Set: protein monoubiquitination (GO:0006513)
